# Macrophage, Undefined, Melanoma

Organism: Homo sapiens
Source: CellMarker 2.0
Tissue: Undefined
Condition: Melanoma

Marker genes (7):
- CD14 (CD14 molecule): experiment (PMID 2196350)
- FCGR1A (Fc gamma receptor Ia): reported as CD64; experiment (PMID 31636098)
- F4: experiment (PMID 31636098)
- ITGAM (integrin subunit alpha M): experiment (PMID 2196350)
- MERTK (MER proto-oncogene, tyrosine kinase): experiment (PMID 33033253)
- MARCO (macrophage receptor with collagenous structure): experiment (PMID 33033253)
- F80: experiment (PMID 31636098)

Cell Ontology: CL:0000235
Papers: Natural killer cells in cutaneous malignant melanoma. The Journal of pathology 1990 (PMID 2196350) | Macrophage-Derived CXCL9 and CXCL12 Are Required for Antitumor Immune Responses Following Immune Checkpoint Blockade. Clinical cancer research : an official journal of the American Association for 2019 (PMID 31636098) | A gene expression signature of TREM2 hi macrophages and γδ T cells predicts immunotherapy response. Nature communications 2020 (PMID 33033253)
